cholesterol biosynthesis II (via 24,25-dihydrolanosterol)
Homo sapiens, Harmonizome dataset HumanCyc Pathways

Link: http://humancyc.org/HUMAN/NEW-IMAGE?type=PATHWAY&object=PWY66-3
Set type: pathway
Association: protein-pathway associations from curated pathways
Measurement: association by literature curation

Genes (13):
- EBP (EBP cholestenol delta-isomerase)
- LSS (lanosterol synthase)
- SQLE (squalene epoxidase)
- FDFT1 (farnesyl-diphosphate farnesyltransferase 1)
- MSMO1 (methylsterol monooxygenase 1)
- SC5D (sterol-C5-desaturase)
- CYP51A1 (cytochrome P450 family 51 subfamily A member 1)
- DHCR7 (7-dehydrocholesterol reductase)
- DHCR24 (24-dehydrocholesterol reductase)
- LBR (lamin B receptor)
- TM7SF2 (transmembrane 7 superfamily member 2)
- HSD17B7 (hydroxysteroid 17-beta dehydrogenase 7)
- NSDHL (NAD(P) dependent 3-beta-hydroxysteroid dehydrogenase NSDHL)
